Relations of Homo sapiens MMP10 in curated interaction databases, through Pathway Commons

MMP10 interacts with APOE (IntAct/BioGRID) [PMID 28514442, 33961781]; B4GALT1 (IntAct/BioGRID) [PMID 28514442, 33961781]; BCAN (BioGRID/HPRD) [PMID 10986281]; BMP4 (BioGRID) [PMID 33961781]; BRCA2 (BioGRID) [PMID 27433848]; EMILIN3 (IntAct/BioGRID) [PMID 28514442, 33961781]; GAL (IntAct/BioGRID) [PMID 28514442, 33961781]; HAPLN1 (HPRD) [PMID 7694569]; HS3ST1 (BioGRID) [PMID 33961781]; ITIH2 (BioGRID) [PMID 33961781]; LTBP1 (IntAct/BioGRID) [PMID 28514442, 33961781]; MAN1A1 (IntAct/BioGRID) [PMID 28514442, 33961781]; MAPT (IntAct) [PMID 26402096]; MMP3 (IntAct/BioGRID) [PMID 26186194, 28514442, 33961781]; MMP9 (HPRD) [PMID 9578462]; NMU (BioGRID) [PMID 33961781]; NPTX1 (IntAct/BioGRID) [PMID 28514442]; NPW (BioGRID) [PMID 33961781]; NUCB1 (IntAct/BioGRID) [PMID 28514442]; PCSK1N (IntAct/BioGRID) [PMID 28514442, 33961781]; TIMP1 (IntAct/BioGRID) [PMID 28514442, 33961781]; TNFSF9 (IntAct/BioGRID) [PMID 28514442, 33961781]; TRAF7 (IntAct/BioGRID) [PMID 28514442, 33961781].